Organism: Mus musculus
Source: Gene Ontology annotations
Aspect: biological process
Evidence codes: IEA electronic annotation; IMP mutant phenotype; ISO sequence orthology

Genes annotated directly (8):
- Bcl2 (B cell leukemia/lymphoma 2): acts upstream of or within, IMP PMID:7812968
- Fgfr2 (fibroblast growth factor receptor 2): acts upstream of or within, IMP PMID:17202188
- Gdf7 (growth differentiation factor 7): acts upstream of or within, IMP PMID:11356025
- Hoxd13 (homeobox D13): acts upstream of or within, IMP PMID:9097018
- Msn (moesin): involved in, IEA; ISO
- Nherf1 (NHERF family PDZ scaffold protein 1): involved in, IEA; ISO
- Nkx2-3 (NK2 homeobox 3): acts upstream of or within, IMP PMID:10926756
- Plag1 (pleiomorphic adenoma gene 1): acts upstream of or within, IMP PMID:15606491

Further genes annotated to more specific terms (115):
Ahr, Ar, Areg, Bmp4, Bmp7, Bsx, Btrc, Capn1, Cav1, Ccl11, Ccl2, Cd44, Cdh1, Csf1, Csmd1, Ctnnd1, Cul3, Cyp7b1, Dag1, Ddr1, Duox2, Eda, Edar, Egfr, Elf3,
Epha2, Esr1, Esr2, Esrp1, Esrp2, Etv4, Fem1b, Fgf10, Fgf7, Fgf8, Fgfr1, Foxa1, Frs2, Gli2, Gli3, Hoxa13, Hoxb13, Id4, Igf1, Igf1r, Igfbp5, Il6, Kdm5b, Lama1, Lama5,
Lipa, Lrp5, Lrp6, Med1, Mmp2, Mst1, Msx2, Ncoa3, Nfib, Nfkb1, Nkx3-1, Nog, Notch1, Notch2, Nr3c1, Nrg3, Nrp1, Ntn1, Pax3, Pax6, Pdgfb, Perp, Pgr, Phb2, Plxna1,
Plxnd1, Pml, Polb, Prop1, Ptch1, Pthlh, Rarg, Rln1, Robo1, Rxfp1, Scrib, Sema3a, Sema3c, Serpinb5, Sfrp1, Shh, Slc12a2, Slit2, Sostdc1, Sox9, Src, Stat5a, Stat6, Tbx2, Tbx3,
Tet2, Tfap2c, Tgfb1, Tgfb2, Tgfb3, Tgfbr2, Tgm2, Tnc, Tnf, Trp63, Twsg1, Vdr, Wnt4, Wnt5a, Zfp157

GO term: gland morphogenesis
The process in which the anatomical structures of a gland are generated and organized.
Identifier: GO:0022612
Parent terms: is a animal organ morphogenesis; part of gland development
Child terms with annotated genes: salivary gland morphogenesis (34); hypophysis morphogenesis (3); mammary gland morphogenesis (59); prostate gland morphogenesis (30); seminal vesicle morphogenesis (1); liver morphogenesis (4)
